Organism: Homo sapiens
Source: RegNetwork

Targets (41):
- PRMT1 (protein arginine methyltransferase 1)
- PPARG (peroxisome proliferator activated receptor gamma)
- HDAC3 (histone deacetylase 3)
- NR1H2 (nuclear receptor subfamily 1 group H member 2)
- RORB (RAR related orphan receptor B)
- ACTN2 (actinin alpha 2)
- NR3C1 (nuclear receptor subfamily 3 group C member 1)
- PPARD (peroxisome proliferator activated receptor delta)
- ESR2 (estrogen receptor 2)
- TRAF2 (TNF receptor associated factor 2)
- KAT2B (lysine acetyltransferase 2B)
- SLC7A1 (solute carrier family 7 member 1)
- NR5A1 (nuclear receptor subfamily 5 group A member 1)
- HNF4A (hepatocyte nuclear factor 4 alpha)
- HDAC1 (histone deacetylase 1)
- CTBP1 (C-terminal binding protein 1)
- MAP3K7 (mitogen-activated protein kinase kinase kinase 7)
- CEP70 (centrosomal protein 70)
- HDAC5 (histone deacetylase 5)
- JUN (Jun proto-oncogene, AP-1 transcription factor subunit)
- ESR1 (estrogen receptor 1)
- RXRB (retinoid X receptor beta)
- NR5A2 (nuclear receptor subfamily 5 group A member 2)
- YWHAH (tyrosine 3-monooxygenase/tryptophan 5-monooxygenase activation protein eta)
- NR1H3 (nuclear receptor subfamily 1 group H member 3)
- ESRRG (estrogen related receptor gamma)
- HDAC2 (histone deacetylase 2)
- CCDC85B (coiled-coil domain containing 85B)
- CTBP2 (C-terminal binding protein 2)
- VDR (vitamin D receptor)
- LDOC1 (LDOC1 regulator of NFKB signaling)
- PPARA (peroxisome proliferator activated receptor alpha)
- TEX11 (testis expressed 11)
- THRB (thyroid hormone receptor beta)
- AHR (aryl hydrocarbon receptor)
- RXRA (retinoid X receptor alpha)
- AR (androgen receptor)
- TNFRSF14 (TNF receptor superfamily member 14)
- RARA (retinoic acid receptor alpha)
- NR0B1 (nuclear receptor subfamily 0 group B member 1)
- NR2C1 (nuclear receptor subfamily 2 group C member 1)

Regulator: NRIP1 (nuclear receptor interacting protein 1)
